SULPIRIDE
Homo sapiens, Harmonizome dataset DGIdb Drug Targets 2026

Link: https://dgidb.org/results?searchType=drug&searchTerms=SULPIRIDE
Set type: drug
Association: protein-drug associations by data aggregation and curation
Measurement: association by data aggregation

Genes (12):
CA7, DRD2, CA1, DRD3, HTR4, DRD4, CYP2C9, CYP2C19, CYP1A2, CYP2D6, KCNH2, CYP3A4
